Organism: Homo sapiens
Source: Human Protein Atlas

Genes (324):
- ACOXL: (potential, p 5.97e-7)
- ACTG2: (potential, p 7.14e-4)
- ADAM22: (potential, p 9.91e-4)
- AGAP3: (potential, p 2.78e-4)
- AGR2: (potential, p 8.86e-4)
- AHR: (potential, p 7.65e-4)
- AK3: (potential, p 2.17e-4)
- AKAP1: (potential, p 3.88e-4)
- ALAS1: (potential, p 3.69e-4)
- ANAPC16: (potential, p 2.46e-4)
- APCDD1: (potential, p 4.55e-5)
- APOL3: (potential, p 1.38e-6)
- APPBP2: (potential, p 5.80e-4)
- ARHGEF25: (potential, p 3.46e-4)
- ARHGEF7: (potential, p 1.54e-4)
- ARMCX3: (potential, p 2.03e-4)
- ASAH1: (potential, p 1.66e-6)
- ASPN: (potential, p 5.89e-4)
- ATAD3C: (potential, p 4.57e-4)
- B3GALNT1: (potential, p 3.73e-4)
- B3GAT1: (potential, p 9.10e-4)
- BBC3: (potential, p 2.95e-4)
- BCAS1: (potential, p 2.20e-4)
- BCKDHB: (potential, p 7.56e-4)
- BICDL2: (potential, p 8.48e-4)
- BICRA: (potential, p 4.63e-4)
- BMERB1: (potential, p 2.97e-4)
- BRAF: (potential, p 4.52e-4)
- BRF2: (potential, p 2.59e-4)
- BTG2: (potential, p 5.99e-6)
- C3: (potential, p 1.46e-4)
- CACTIN: (potential, p 3.02e-4)
- CAMK2N1 (calcium/calmodulin dependent protein kinase II inhibitor 1): (potential, p 1.42e-4)
- CASP3: (potential, p 8.17e-4)
- CASP8 (caspase 8): (potential, p 5.84e-5)
- CBX7: (potential, p 2.16e-5)
- CCDC9B: (potential, p 7.60e-4)
- CCNT2: (potential, p 6.44e-4)
- CD2AP: (potential, p 9.26e-6)
- CDC42SE2: (potential, p 1.12e-4)
- CDH23: (potential, p 1.95e-4)
- CDKN1B: (potential, p 6.08e-4)
- CEBPD: (potential, p 1.87e-4)
- CEP57: (potential, p 8.14e-7)
- CHAMP1: (potential, p 6.31e-4)
- CNN1: (potential, p 9.62e-4)
- CNOT7: (potential, p 5.01e-5)
- COLEC12: (potential, p 2.13e-4)
- COQ10B: (potential, p 4.97e-4)
- CPEB3: (potential, p 6.76e-4)
- CPQ: (potential, p 5.29e-5)
- CPZ: (potential, p 3.01e-4)
- CRABP2 (cellular retinoic acid binding protein 2): (potential, p 9.69e-5)
- CREBRF (CREB3 regulatory factor): (potential, p 5.40e-5)
- CST1: (potential, p 3.08e-4)
- CTF1: (potential, p 9.27e-4)
- CTSH (cathepsin H): (potential, p 2.93e-4)
- CTSS: (potential, p 6.46e-4)
- DCHS1: (potential, p 5.08e-4)
- DES: (potential, p 9.68e-4)
- DGLUCY: (potential, p 2.47e-4)
- DIDO1: (potential, p 6.81e-4)
- DMTN: (potential, p 5.75e-4)
- DNAAF11: (potential, p 9.58e-5)
- DNAJA4: (potential, p 6.30e-4)
- DNMT3A: (potential, p 9.16e-4)
- DTWD2: (potential, p 6.27e-4)
- DUSP16: (potential, p 1.88e-4)
- EIF4EBP2: (potential, p 1.31e-4)
- EMILIN1: (potential, p 2.82e-4)
- ENO2: (potential, p 6.50e-4)
- ENTPD4: (potential, p 3.78e-4)
- EPB41L1: (potential, p 6.57e-5)
- EPM2AIP1: (potential, p 1.24e-5)
- ERAP1: (potential, p 6.96e-5)
- ERBIN: (potential, p 4.28e-4)
- ERICH5: (potential, p 4.33e-4)
- ETS1: (potential, p 3.91e-4)
- ETV3: (potential, p 5.74e-4)
- ETV6: (potential, p 5.26e-4)
- EXOG: (potential, p 6.44e-4)
- FAM3B: (potential, p 6.29e-5)
- FARP1: (potential, p 1.71e-5)
- FBLN1: (potential, p 2.24e-4)
- FBP1: (potential, p 8.84e-5)
- FBXL22: (potential, p 5.61e-4)
- FCGRT: (potential, p 8.13e-4)
- FCHO2: (potential, p 4.05e-4)
- FIBIN: (potential, p 4.08e-4)
- FOXA1: (potential, p 1.41e-5)
- FOXP3: (potential, p 3.53e-4)
- FOXQ1: (potential, p 1.11e-4)
- FUCA1: (potential, p 1.91e-4)
- FXYD5 (FXYD domain containing ion transport regulator 5): (potential, p 4.84e-4)
- GALNT1 (polypeptide N-acetylgalactosaminyltransferase 1): (potential, p 3.43e-5)
- GGT6: (potential, p 5.05e-5)
- GIMAP2: (potential, p 3.99e-5)
- GNPDA2: (potential, p 7.72e-4)
- GPR160: (potential, p 4.25e-5)
- GPR85: (potential, p 5.30e-4)
- GPRASP1: (potential, p 9.79e-4)
- GPX2 (glutathione peroxidase 2): (potential, p 9.37e-4)
- GRHL3 (grainyhead like transcription factor 3): (potential, p 9.54e-5)
- GSR: (potential, p 7.98e-4)
- GTF2IRD1: (potential, p 7.96e-4)
- H1-0: (potential, p 6.40e-4)
- HDAC6: (potential, p 9.11e-4)
- HNRNPA1L2: (potential, p 3.03e-4)
- HOXD1: (potential, p 8.78e-4)
- HSD17B14: (potential, p 5.11e-4)
- IDH1: (potential, p 3.03e-4)
- IGHG3: (potential, p 1.38e-4)
- IGHM: (potential, p 4.88e-4)
- IGKV3D-20: (potential, p 8.91e-4)
- IKZF3: (potential, p 8.02e-4)
- IL1RN: (potential, p 5.71e-4)
- ING3: (potential, p 5.40e-4)
- ING5: (potential, p 4.83e-4)
- IRF2BP1: (potential, p 1.07e-4)
- ITM2B: (potential, p 2.65e-4)
- KAT6B: (potential, p 6.94e-4)
- KCNS3: (potential, p 6.40e-4)
- KIAA1143: (potential, p 2.24e-5)
- KIF13B: (potential, p 2.94e-4)
- KIF26B: (potential, p 1.11e-4)
- KMT2E: (potential, p 7.96e-4)
- LAMP3 (lysosome associated membrane protein 3): (potential, p 2.30e-4)
- LARP4B: (potential, p 1.52e-4)
- LATS2: (potential, p 9.37e-4)
- LCK (LCK proto-oncogene, Src family tyrosine kinase): (potential, p 4.17e-5)
- LNPEP: (potential, p 2.80e-4)
- LOC122539214: (potential, p 3.55e-4)
- LRATD2: (potential, p 1.82e-4)
- LRRN1 (leucine rich repeat neuronal 1): (potential, p 6.92e-4)
- LSM11: (potential, p 8.71e-4)
- LUC7L2: (potential, p 5.64e-4)
- LYPD5: (potential, p 7.20e-6)
- LYPD6: (potential, p 8.79e-5)
- LZTS3: (potential, p 1.95e-4)
- MACROH2A2 (macroH2A.2 histone): (potential, p 4.96e-4)
- MAL2: (potential, p 1.00e-5)
- MANSC1: (potential, p 3.61e-4)
- MAP3K3: (potential, p 6.64e-4)
- MAST4: (potential, p 4.63e-4)
- MED28: (potential, p 8.68e-4)
- MEGF6: (potential, p 4.63e-4)
- MEIS2: (potential, p 6.41e-5)
- MFSD6: (potential, p 6.55e-8)
- MIER1: (potential, p 7.51e-4)
- MINDY2: (potential, p 1.95e-4)
- MLLT1: (potential, p 3.56e-4)
- MOCS2: (potential, p 3.82e-4)
- MOSPD3: (potential, p 2.57e-5)
- MRNIP (MRN complex interacting protein): (potential, p 2.19e-4)
- MSI2: (potential, p 1.12e-4)
- MT-CYB: (potential, p 6.90e-4)
- MTMR6: (potential, p 6.14e-4)
- MTUS1: (potential, p 3.83e-4)
- MYD88: (potential, p 3.15e-4)
- MYH11: (potential, p 8.33e-4)
- MYH14: (potential, p 8.74e-6)
- MYLIP: (potential, p 6.06e-4)
- MYZAP: (potential, p 2.06e-5)
- N4BP2L1: (potential, p 3.24e-5)
- NBPF3: (potential, p 9.12e-4)
- NEDD9: (potential, p 5.10e-4)
- NKTR: (potential, p 5.56e-5)
- NOP53: (potential, p 9.32e-4)
- NPTXR: (potential, p 3.95e-5)
- NR2F2: (potential, p 5.41e-5)
- NUB1 (negative regulator of ubiquitin like proteins 1): (potential, p 3.79e-4)
- NYNRIN: (potential, p 3.42e-4)
- OGT: (potential, p 4.12e-4)
- ORAI2: (potential, p 7.25e-4)
- OTULINL: (potential, p 4.74e-4)
- PARP3: (potential, p 8.19e-4)
- PBX1: (potential, p 7.04e-5)
- PCIF1: (potential, p 1.69e-4)
- PEAK1: (potential, p 3.92e-4)
- PER3: (potential, p 5.59e-4)
- PET100: (potential, p 8.15e-4)
- PHF12: (potential, p 3.47e-4)
- PIP5K1C: (potential, p 5.65e-4)
- PLA2G2F: (potential, p 5.72e-4)
- PLCD3: (potential, p 4.33e-4)
- PLS1: (potential, p 1.27e-4)
- PODN: (potential, p 7.87e-4)
- POGK (pogo transposable element derived with KRAB domain): (potential, p 2.46e-5)
- PPM1B: (potential, p 5.57e-4)
- PPM1L: (potential, p 1.18e-4)
- PPP3CC (protein phosphatase 3 catalytic subunit gamma): (potential, p 4.06e-4)
- PRXL2A: (potential, p 1.49e-4)
- PTK6: (potential, p 3.07e-4)
- PXMP4: (potential, p 4.51e-4)
- RARRES2: (potential, p 5.11e-4)
- RBBP8NL: (potential, p 4.92e-4)
- RBM47: (potential, p 9.21e-6)
- RCN3: (potential, p 7.80e-4)
- RHOJ: (potential, p 3.50e-4)
- RNPEPL1: (potential, p 5.46e-4)
- RPRM: (potential, p 6.78e-4)
- RRM2B: (potential, p 7.15e-4)
- RSBN1L: (potential, p 1.77e-4)
- RUBCNL: (potential, p 7.11e-4)
- SATB1 (SATB homeobox 1): (potential, p 3.89e-4)
- SCAMP5: (potential, p 6.52e-4)
- SCP2: (potential, p 1.14e-5)
- SDR42E1: (potential, p 6.96e-4)
- SEMA3B: (potential, p 8.02e-5)
- SEPTIN2: (potential, p 2.96e-6)
- SEPTIN8: (potential, p 3.19e-4)
- SESTD1: (potential, p 8.08e-4)
- SFRP4: (potential, p 6.92e-4)
- SH2D4A: (potential, p 2.56e-4)
- SH3BGRL: (potential, p 3.50e-5)
- SHFL: (potential, p 1.98e-4)
- SHROOM1: (potential, p 8.57e-4)
- SLC24A3: (potential, p 3.74e-4)
- SLC25A23: (potential, p 3.78e-5)
- SLC66A3: (potential, p 8.80e-4)
- SLITRK6: (potential, p 9.27e-4)
- SMARCA2: (potential, p 2.03e-4)
- SMARCB1: (potential, p 3.58e-4)
- SMCR8: (potential, p 7.78e-4)
- SMOC2: (potential, p 1.27e-4)
- SP140: (potential, p 9.14e-4)
- SPCS1: (potential, p 5.09e-4)
- SPIN3: (potential, p 4.63e-4)
- SRSF4: (potential, p 1.79e-4)
- SSPN: (potential, p 2.81e-5)
- STMN3: (potential, p 1.37e-4)
- STX3: (potential, p 5.24e-5)
- SUPT5H: (potential, p 1.21e-4)
- SYDE2: (potential, p 2.04e-4)
- SYNPO2 (synaptopodin 2): (potential, p 6.17e-4)
- SYNRG: (potential, p 8.95e-4)
- TADA2B (transcriptional adaptor 2B): (potential, p 5.27e-4)
- TAFA5: (potential, p 1.39e-4)
- TAPT1: (potential, p 4.72e-4)
- TBC1D4: (potential, p 8.58e-5)
- TBX3: (potential, p 7.57e-5)
- TCEAL1: (potential, p 3.13e-4)
- TCEAL3: (potential, p 1.62e-6)
- TCF12: (potential, p 7.82e-4)
- TCF7L2: (potential, p 6.22e-4)
- TENT2: (potential, p 3.49e-4)
- TGIF2: (potential, p 7.97e-4)
- THEM6 (thioesterase superfamily member 6): (potential, p 9.51e-5)
- TIA1: (potential, p 7.29e-5)
- TIAM1: (potential, p 4.77e-5)
- TLE2: (potential, p 5.53e-4)
- TMEM167B: (potential, p 5.04e-4)
- TMEM243 (transmembrane protein 243): (potential, p 3.18e-5)
- TMEM64: (potential, p 2.24e-4)
- TNNT3: (potential, p 5.93e-4)
- TP53INP1: (potential, p 3.98e-4)
- TPK1: (potential, p 8.65e-5)
- TRAC: (potential, p 1.79e-4)
- TRIM52: (potential, p 3.90e-4)
- TSPYL2: (potential, p 2.64e-5)
- TTC28: (potential, p 9.62e-4)
- UBD: (potential, p 7.09e-5)
- USP54: (potential, p 2.94e-4)
- VAMP2 (vesicle associated membrane protein 2): (potential, p 4.21e-4)
- VCPIP1: (potential, p 8.71e-4)
- VDR: (potential, p 6.06e-4)
- VILL: (potential, p 7.56e-4)
- VIPR1: (potential, p 1.59e-4)
- WASF3: (potential, p 6.97e-4)
- WDTC1: (potential, p 7.18e-4)
- WFDC1 (WAP four-disulfide core domain 1): (potential, p 1.52e-4)
- WNT9A (Wnt family member 9A): (potential, p 1.67e-4)
- ZBED3: (potential, p 3.61e-4)
- ZBTB20: (potential, p 2.83e-4)
- ZBTB7C: (potential, p 2.52e-5)
- ZDHHC2: (potential, p 2.66e-4)
- ZFAT: (potential, p 3.97e-4)
- ZFP14: (potential, p 1.04e-4)
- ZFP36L2: (potential, p 1.42e-4)
- ZNF16: (potential, p 7.42e-4)
- ZNF17: (potential, p 4.61e-4)
- ZNF222 (zinc finger protein 222): (potential, p 1.64e-5)
- ZNF224: (potential, p 2.47e-4)
- ZNF226: (potential, p 5.57e-4)
- ZNF251 (zinc finger protein 251): (potential, p 1.65e-4)
- ZNF254: (potential, p 7.40e-5)
- ZNF266: (potential, p 3.31e-4)
- ZNF296: (potential, p 6.37e-5)
- ZNF320: (potential, p 7.50e-5)
- ZNF383 (zinc finger protein 383): (potential, p 2.13e-4)
- ZNF415: (potential, p 2.43e-5)
- ZNF432: (potential, p 9.46e-4)
- ZNF440: (potential, p 5.57e-4)
- ZNF441: (potential, p 1.02e-4)
- ZNF45: (potential, p 3.86e-4)
- ZNF468: (potential, p 5.10e-4)
- ZNF493 (zinc finger protein 493): (potential, p 5.46e-4)
- ZNF506: (potential, p 6.95e-4)
- ZNF524: (potential, p 3.14e-5)
- ZNF525: (potential, p 2.01e-4)
- ZNF543: (potential, p 2.00e-4)
- ZNF546 (zinc finger protein 546): (potential, p 9.87e-4)
- ZNF548: (potential, p 4.75e-4)
- ZNF563: (potential, p 3.44e-4)
- ZNF567: (potential, p 9.57e-5)
- ZNF580: (potential, p 9.34e-4)
- ZNF599: (potential, p 2.43e-5)
- ZNF600 (zinc finger protein 600): (potential, p 4.86e-5)
- ZNF606: (potential, p 6.30e-4)
- ZNF607 (zinc finger protein 607): (potential, p 3.60e-4)
- ZNF615: (potential, p 2.68e-4)
- ZNF662: (potential, p 1.48e-4)
- ZNF681: (potential, p 6.01e-7)
- ZNF682: (potential, p 1.30e-4)
- ZNF700: (potential, p 2.05e-4)
- ZNF726: (potential, p 5.30e-5)
- ZNF816: (potential, p 1.59e-6)
- ZNF823: (potential, p 4.49e-4)
- ZNF83: (potential, p 1.48e-5)
- ZNF853: (potential, p 3.26e-4)
- ZNF888: (potential, p 4.50e-5)
- ZNF90: (potential, p 4.38e-5)
- ZSCAN16: (potential, p 2.60e-4)
- ZSCAN9: (potential, p 1.70e-6)

Gene class: Favorable prognostic genes in Bladder Urothelial Carcinoma (TCGA)
